GO term: DNA-binding transcription repressor activity, RNA polymerase II-specific
Species: Aspergillus nidulans FGSC A4
Database: Gene Ontology annotations
Description: A DNA-binding transcription factor activity that represses or decreases the transcription of specific gene sets transcribed by RNA polymerase II.
Identifier: GO:0001227
Synonyms: RNA polymerase II transcription regulatory region sequence-specific DNA binding transcription factor activity involved in negative regulation of transcription; transcriptional repressor activity, RNA polymerase II transcription regulatory region sequence-specific DNA binding
Parent terms: is a DNA-binding transcription factor activity, RNA polymerase II-specific; is a DNA-binding transcription repressor activity
Aspect: molecular function
Evidence codes: IBA biological aspect of ancestor

Genes annotated directly: enables, IBA (7):
ANIA_10334 ANIA_02020 ANIA_08663 ANIA_09328 znfA ANIA_03578 ANIA_00885
